Fe-S/Oxidative Stress iModulon
Pseudomonas syringae pv. tomato DC3000, iModulonDB, dataset modulome

Function: Fe-S cluster assembly, oxidative stress resistance: sodA, fumC, katB, catalase 
Category: Stress Response
Method: independent component analysis of an RNA expression compendium
Expression variance explained: 1.39%

Member genes:
- PSPTO_0679: outer membrane beta-barrel protein [Cell wall/membrane/envelope biogenesis]
- fdx (PSPTO_1428): ISC system 2Fe-2S type ferredoxin [Energy production and conversion]
- iscX (PSPTO_1429): Fe-S cluster assembly protein IscX [Function unknown]
- PSPTO_RS12050: hypothetical protein
- katB (PSPTO_3582): catalase [Inorganic ion transport and metabolism]
- PSPTO_RS21030: DUF4224 domain-containing protein
- sodA (PSPTO_4459): superoxide dismutase [Energy production and conversion]
- PSPTO_4460: tetratricopeptide repeat protein [Function unknown]
- fumC-2 (PSPTO_4461): class II fumarate hydratase [Energy production and conversion]
- PSPTO_4462: hypothetical protein [Function unknown]
